Gene list: abnormality of the pons
Species: Homo sapiens
Database: Harmonizome dataset HPO Gene-Disease Associations
Description: An abnormality of the pons. (Human Phenotype Ontology, HP_0007361)
Link: http://compbio.charite.de/hpoweb/showterm?id=HP:0007361
Set type: phenotype
Association: gene-phenotype associations by mapping disease genes to disease phenotypes
Measurement: association by data aggregation

Genes (19):
TMEM216, DOCK7, B3GALNT2, LARGE1, POMGNT1, TMEM67, INPP5E, AHI1, VRK1, ASNS, CEP290, CSPP1, GMPPB, PMM2, PIGA, TSEN54, FKRP, WNT1, NPHP1
